Organism: Escherichia coli K-12
Source: Gene Ontology annotations
Aspect: biological process
Evidence codes: IDA direct assay

Genes annotated directly (1):
- arsB (arsenite/antimonite:H(+) antiporter): acts upstream of or within, IDA PMID:14970228

GO term: antimonite transmembrane transport
The directed movement of antimonite into, out of or within a cell, or between cells, by means of some agent such as a transporter or pore.
Identifier: GO:0015699
Parent terms: is a inorganic anion transport; is a transmembrane transport
